Disease: autoimmune interstitial lung, joint, and kidney disease
Species: Saccharomyces cerevisiae S288C
Database: Alliance of Genome Resources disease annotations
Description: An autoimmune disease that is characterized by interstitial lung disease, inflammatory arthritis, and immune complex-mediated renal disease and that has material basis in heterozygous mutation in the COPA gene on chromosome 1q23.
Identifier: DOID:0081242
Synonyms: AILJK; autoimmune interstitial lung disease-arthritis syndrome; autoinflammation and autoimmunity, systemic with immune dysregulation; COPA-RELATED CONDITION; COPA syndrome
Parent terms: is a autosomal dominant disease; is a interstitial lung disease; is a autoimmune disease; is a kidney disease; is a primary immunodeficiency disease; is a arthritis
Evidence codes: IEA electronic annotation

Associated genes (1):
- COP1 (coatomer subunit alpha): implicated via orthology, IEA based on COPA (Hsa), Copa (Mmu)
